Organism: Pseudomonas aeruginosa PAO1
Source: Gene Ontology annotations
Aspect: biological process
Evidence codes: IEA electronic annotation

Genes annotated directly: involved in, IEA (4):
cysD, cysN, cysH, cysC

GO term: hydrogen sulfide biosynthetic process
The chemical reactions and pathways resulting in the formation of hydrogen sulfide, H2S.
Identifier: GO:0070814
Synonyms: hydrogen sulfide anabolism; hydrogen sulfide biosynthesis; hydrogen sulfide formation; hydrogen sulfide synthesis; hydrogen sulphide biosynthesis; hydrogen sulphide biosynthetic process
Parent terms: is a sulfur compound biosynthetic process; is a hydrogen sulfide metabolic process
